Organism: Rattus norvegicus
Source: TransmiR v3, literature

Activated microRNAs (1):
- rno-mir-146a: PMID 21885871

Transcription factor: Ep300 (EP300 lysine acetyltransferase)
